Organism: Arabidopsis thaliana
Source: Gene Ontology annotations
Aspect: biological process
Evidence codes: IBA biological aspect of ancestor; IDA direct assay; IEA electronic annotation; IEP expression pattern; IMP mutant phenotype; NAS non-traceable author statement

Genes annotated directly (73):
- ABCB23 (ABC transporter of the mitochondrion 1): involved in, NAS PMID:16461380
- ABCB24 (ABC transporter of the mitochondrion 2): involved in, NAS PMID:16461380
- ABCB25 (ABC transporter of the mitochondrion 3): acts upstream of or within, IMP PMID:16461380
- AlaAT1 (alanine aminotransferas): acts upstream of or within, IEP PMID:17075075
- APG7 (ThiF family protein): involved in, IEP PMID:40858022
- APS1 (ATP sulfurylase 1): acts upstream of or within, IEP PMID:17075075
- AT1G07440 (NAD(P)-binding Rossmann-fold superfamily protein): acts upstream of or within, IEP PMID:20005002
- AT1G19390 (Wall-associated kinase family protein): involved in, IDA PMID:37565550
- AT1G44810 (DNA-binding storekeeper protein-related transcriptional regulator): acts upstream of or within, IMP PMID:27768815
- AT1G74910 (ADP-glucose pyrophosphorylase family protein): acts upstream of or within, IEP PMID:20005002
- AT2G22690 (zinc ion binding protein): involved in, IEP PMID:41167160
- AT2G24550 (major centromere autoantigen B-like protein): acts upstream of or within, IMP PMID:18980652
- AT3G09200 (Ribosomal protein L10 family protein): acts upstream of or within, IEP PMID:20005002
- AT3G10890 (Glycosyl hydrolase superfamily protein): acts upstream of or within, IMP PMID:25329733
- AT4G02930 (GTP binding Elongation factor Tu family protein): acts upstream of or within, IEP PMID:20005002
- AT4G04460 (Saposin-like aspartyl protease family protein): acts upstream of or within, IEP PMID:20005002
- AT4G17410 (DWNN domain, a CCHC-type zinc finger): involved in, IEP PMID:27676073
- AT4G23670 (Polyketide cyclase/dehydrase and lipid transport superfamily protein): acts upstream of or within, IEP PMID:17075075
- AT4G31510 (major centromere autoantigen B-like protein): acts upstream of or within, IMP PMID:18980652
- AT5G03380 (Heavy metal transport/detoxification superfamily protein): involved in, IEP PMID:41167160
- AT5G21280 (hydroxyproline-rich glycoprotein family protein): involved in, IEP PMID:31250033
- AT5G24890: acts upstream of or within, IMP PMID:18980652
- AT5G26220 (ChaC-like family protein): acts upstream of or within, IEP PMID:15708574
- AT5G57410 (Afadin/alpha-actinin-binding protein): acts upstream of or within, IEP PMID:17075075
- AT5G59190 (subtilase family protein): acts upstream of or within, IEP PMID:17075075
- AT5G64250 (Aldolase-type TIM barrel family protein): acts upstream of or within, IEP PMID:17075075
- ATH13 (ABC2 homolog 13): involved in, IEP PMID:18390807; IMP PMID:18390807
- CAD1: acts upstream of or within, IDA PMID:17390107; IMP PMID:7770517
- CCH (copper chaperone): acts upstream of or within, IEP PMID:20005002
- CDT1: involved in, IBA
- CLT1 (CRT (chloroquine-resistance transporter)-like transporter 1): acts upstream of or within, IMP PMID:20080670
- CLT2 (CRT (chloroquine-resistance transporter)-like transporter 2): acts upstream of or within, IMP PMID:20080670
- CLT3 (CRT (chloroquine-resistance transporter)-like transporter 3): acts upstream of or within, IMP PMID:20080670
- DIN9 (Mannose-6-phosphate isomerase, type I): involved in, IEP PMID:18755683; IEA
- E1 ALPHA (pyruvate dehydrogenase complex E1 alpha subunit): acts upstream of or within, IEP PMID:20005002
- FSD1 (Fe superoxide dismutase 1): acts upstream of or within, IEP PMID:20005002
- GAPC2 (glyceraldehyde-3-phosphate dehydrogenase C2): acts upstream of or within, IEP PMID:17075075
- GLDP1 (glycine decarboxylase P-protein 1): acts upstream of or within, IEP PMID:20005002
- GS2 (glutamine synthetase 2): acts upstream of or within, IEP PMID:20005002
- GSH1 (glutamate-cysteine ligase): acts upstream of or within, IMP PMID:7770518
- GSTF2 (glutathione S-transferase PHI 2): acts upstream of or within, IEP PMID:17075075
- GSTF6 (glutathione S-transferase 6): acts upstream of or within, IEP PMID:17075075
- GSTF7 (glutathione S-transferase 7): acts upstream of or within, IEP PMID:17075075
- GSTF9 (glutathione S-transferase PHI 9): acts upstream of or within, IEP PMID:20005002
- HEME1 (Uroporphyrinogen decarboxylase): acts upstream of or within, IEP PMID:20005002
- HK2 (histidine kinase 2): involved in, IEP PMID:40858022
- HMA4 (heavy metal atpase 4): acts upstream of or within, IMP PMID:15498553
- Hop2 (stress-inducible protein): acts upstream of or within, IEP PMID:20005002
- IDN2 (XH/XS domain-containing protein): acts upstream of or within, IEP PMID:17075075
- LOS2 (Enolase): involved in, IEP PMID:40858022
- LysoPL2 (lysophospholipase 2): acts upstream of or within, IMP PMID:20345607
- MEE31 (Mannose-6-phosphate isomerase, type I): involved in, IEP PMID:18755683; IEA
- MMP (matrix metalloproteinase): involved in, IEP PMID:11726650
- mtLPD1 (mitochondrial lipoamide dehydrogenase 1): acts upstream of or within, IEP PMID:20005002
- NADP-ME2 (NADP-malic enzyme 2): acts upstream of or within, IEP PMID:17075075
- NRT1.8 (NITRATE TRANSPORTER 1.8): acts upstream of or within, IEP PMID:20501909
- OASA1 (O-acetylserine (thiol) lyase (OAS-TL) isoform A1): acts upstream of or within, IDA PMID:11121418; IEP PMID:11121418; IMP PMID:11121418; IMP PMID:20429919
- OXS3 (oxidative stress 3): acts upstream of or within, IMP PMID:18980652
- PBD2 (20S proteasome beta subunit D2): acts upstream of or within, IEP PMID:20005002
- PGM3 (Phosphoglucomutase/phosphomannomutase family protein): acts upstream of or within, IEP PMID:20005002
- PIE1 (SNF2 domain-containing protein / helicase domain-containing protein): acts upstream of or within, IEP PMID:20005002
- PLA2A (phospholipase A 2A): acts upstream of or within, IEP PMID:17075075
- PR5 (pathogenesis-related protein 5): acts upstream of or within, IEP PMID:20005002
- PRMT4B (protein arginine methyltransferase 4B): involved in, IMP PMID:27676073
- rbcL (ribulose-1,5-bisphosphate carboxylase/oxygenase large subunit): acts upstream of or within, IEP PMID:20005002
- SBP1: acts upstream of or within, IDA PMID:19710230
- SHM7 (serine hydroxymethyltransferase 7): acts upstream of or within, IEP PMID:17075075
- TPPJ (Haloacid dehalogenase-like hydrolase (HAD) superfamily protein): acts upstream of or within, IEP PMID:17075075
- Tudor2 (TUDOR-SN protein 2): acts upstream of or within, IEP PMID:20005002
- UAP56a (DEAD/DEAH box RNA helicase family protein): acts upstream of or within, IEP PMID:17075075
- WAKL4 (wall associated kinase-like 4): acts upstream of or within, IEP PMID:16286448
- WRKY45 (WRKY DNA-binding protein 45): involved in, IEP PMID:37703737
- XYL1 (alpha-xylosidase 1): acts upstream of or within, IEP PMID:20005002

Further genes annotated to more specific terms (12):
AT3G01870, MYB49, DES1, PCS2, HMA3, HIPP22, MYB72, D-CDES, WRKY13, HIPP21, HIPP20, AT1G02260

GO term: response to cadmium ion
Any process that results in a change in state or activity of a cell or an organism (in terms of movement, secretion, enzyme production, gene expression, etc.) as a result of a cadmium (Cd) ion stimulus.
Identifier: GO:0046686
Synonyms: response to cadmium
Parent terms: is a response to metal ion
Child terms with annotated genes: cellular response to cadmium ion (5); stress response to cadmium ion (15)
